# regulation of protein localization to cell-cell junction

Organism: Mus musculus
Source: Gene Ontology annotations
Aspect: biological process
Evidence codes: IEA electronic annotation; ISO sequence orthology; ISS sequence or structural similarity

Any process that modulates the frequency, rate or extent of protein localization to cell-cell junction.

Genes annotated directly (1):
- Zdhhc7 (zinc finger, DHHC domain containing 7): involved in, ISS; IEA; ISO

Further genes annotated to more specific terms (5):
- Dsg2 (desmoglein 2)
- Pecam1 (platelet/endothelial cell adhesion molecule 1)
- Vcl (vinculin)
- Dsg3 (desmoglein 3)
- Ctnnd1 (catenin delta 1)

Identifier: GO:0150106
Parent terms: is a regulation of protein localization
Regulates: regulates protein localization to cell-cell junction
Child terms with annotated genes: positive regulation of protein localization to cell-cell junction (4); regulation of protein localization to adherens junction (2)
